Transcription factor: NR5A2 (nuclear receptor subfamily 5 group A member 2)
Species: Homo sapiens
Database: ChEA3, Enrichr query co-occurrence library
Content: the 300 genes that most often appear with the factor in gene lists submitted for enrichment analysis

Co-occurring genes (298):
KLF4, NCOA3, DLEC1, FOS, VSIG2, PRDM1, TINAGL1, EGR1, NFIA, NFIB, SGK1, PXDN, BHLHE40, AURKB, DDR2, CXCL12, PTP4A3, MECOM, PROX1, ETS1, DPP4, EPAS1, HOOK2, HHAT, RUNX1,
TBX3, DUSP6, SOX4, LRIG1, NR2F2, EPHA4, EGFR, JUN, SOX2, EGR2, MYC, HOOK1, ARID5B, NAV2, CELSR1, PBX1, PPARG, FN1, SMAD7, GLI2, OSER1, SPRY4, MEIS2, LPAR1, CCN2,
GATD3, GATA6, MYO1B, CXCL10, PLPP3, SMAD3, THBS1, CCND1, EFNA5, ERRFI1, CYP1B1, PLXNA2, TGM2, FOXO1, CXCR4, NRP1, FZR1, STAT1, MME, NR4A2, SALL1, ZFP36L1, KLF5, NELL2, BACH2,
LAMC2, NR2F1, MAFB, ESRRG, FOSL2, THRB, CHD6, SOX9, TFAP2C, EBF1, TRIB1, GATA3, ESR1, EFNA2, PITX2, PFKFB3, IGFBP3, TCF7L2, IGFBP2, HNF4A, KIT, ELF3, COBL, PRKCSH, TNC,
IRF8, ATF3, PTGER4, DNPEP, PDGFB, PDGFRA, ZFHX3, HPGD, SPRED2, MEIS1, AKAP12, SERPINB8, GDF15, SATB2, SEMA6A, CXXC1, SLC4A4, CHEK2, MYB, STAT4, ADGRL2, NR3C1, EDN1, PDE4D, LIFR,
LEF1, CREB5, TNS3, NIBAN1, NTRK2, CCN1, SULF2, SGK3, DDIT4, CXCL2, FGFR2, TNS1, ZMIZ1, DDC, JARID2, EGLN3, MEF2C, VDR, SERPINE1, STAT3, MAF, BMP4, SEMA6D, ABCA1, PAX6,
KDR, BTG2, RORA, FOXA1, INHBB, PTGS2, ICAM1, MYCN, NRG1, PLPPR3, IL1R1, FOXP1, POLR1G, PIK3R1, LONP1, CTDSP2, IRS1, CADPS2, KLF2, HMGA2, CCL2, MYO10, EDNRB, POLR2D, TRIM2,
KCNMA1, ATP1B1, ANK1, HHEX, TGFB2, NEDD4L, MET, IQGAP2, ANK3, FGFR1, FLRT2, ETS2, CDKN1A, FMO4, ITGA6, SOCS2, GBX2, RHOU, KLF6, SOX6, KIAA1217, BCAT1, CD55, CCND2, ESRRB,
FST, GIPC2, PDK4, EMP1, IGFBP5, BMP7, GLIS3, VAV3, FLT1, FOXC1, EFNB2, ID2, TRPS1, HMCN1, JAG1, FOXA2, RUNX1T1, ENC1, BCL6, PDE4B, DACH1, TFPI, EFNA1, COL12A1, WNT5A,
KLF12, PRDM16, INPP5D, LAMC1, ABCG2, SMAD6, RUNX2, RGS2, CAMTA1, SEMA3C, TGFBR2, KLF9, SLIT2, ABCC3, SOX17, ONECUT2, ID3, TIMP3, CD44, NOTCH1, DDAH1, PHLDA1, FZD7, VIM, KIF26B,
CADM1, LIF, FOXD1, PRICKLE1, SERPINE2, DUSP4, NFKB1, TFCP2L1, CELF2, CFTR, MLF2, SORL1, PLA2G4A, ZEB1, ERBB4, TGFBR3, TEAD1, PRSS23, COL18A1, IRF1, FADS1, SEMA3A, CYP21A2, NUPR1, ETV1,
PMEPA1, NPAS2, HMGCS2, RND3, S100A10, SLC39A8, AHR, PLAU, CDH6, GRHL2, PRNP, SALL4, NR3C2, PARD3, NFIL3, ROBO1, BCL11A, SLC1A1, ARHGAP42, EPHA2, TXNIP, CASZ1, KITLG
